# liver glycogen storage disease

Organism: Caenorhabditis elegans
Source: Alliance of Genome Resources disease annotations
Evidence codes: IEA electronic annotation

A glycogen storage disease that has material basis in homozygous or compound heterozygous mutation in the GYS2 gene which encodes glycogen synthase-2, on chromosome 12p12.

Associated genes (1):
- gsy-1 (Glycogen): implicated via orthology, IEA based on GYS2 (Hsa)

Identifier: DOID:0061271
Synonyms: glycogen storage disease 0, liver; GLYCOGEN STORAGE DISORDER DUE TO HEPATIC GLYCOGEN SYNTHASE DEFICIENCY; GSD 0a; GSD0A; GYS2-RELATED CONDITION; hypoglycemia with deficiency of glycogen synthetase in the liver
Parent terms: is a autosomal recessive disease; is a glycogen storage disease; is a liver disease
